FIGLA (folliculogenesis specific bHLH transcription factor)
Homo sapiens, DoRothEA, low-confidence levels D and E

Confidence scale: A (highest, curated) to E (lowest, predicted from motifs or co-expression)

Confidence E, positive mode of regulation (429):
ACAA2 ACBD4 ACOT6 ACSS3 ACTL8 ACVR2B ADAP1 ADD1 ADGB AFAP1L2 AGXT2 AJUBA AKAP13 AKNA ALKBH8 ALMS1 ALPK1 ALX3 ANKRD6 ANO2 AP4B1 AP4M1 ARHGAP9 ARHGEF26 ARL4A
ARMCX4 ARSG ASPDH ATF7IP2 ATOH7 ATP5MC3 ATP6V1C1 ATP8B4 AUP1 B3GALT5 BAALC BAIAP2L2 BBS7 BCAR1 BNIP5 BTBD1 C2orf78 CABIN1 CAMTA2 CARM1 CARMIL1 CASZ1 CCDC150 CCDC159 CCDC54
CCDC88C CCN5 CCSAP CCT3 CDC42SE2 CDH9 CDIPT CECR2 CELA3A CELA3B CELSR1 CEP126 CEP162 CEP41 CES4A CFAP263 CHCHD3 CHCT1 CHMP1A CHMP1B CHPT1 CHRNA1 CHRNA3 CISD1 CKAP5
CLNK CLPTM1L CLTCL1 CNTROB COL4A4 COQ8A COX19 CPEB1 CPLANE1 CPT1C CSTL1 CYB5R3 DBF4B DCDC1 DCDC2C DCHS2 DCLK2 DCLRE1C DEF8 DENND11 DENND4C DEUP1 DIP2C DLAT DMKN
DMRTA1 DNAH10 DNAH8 DNAJC11 DNMT1 DNPH1 DNTT DOCK2 DONSON DPF3 DRC9 DSG1 DTL DUSP14 EAF2 EARS2 EDN2 EFCAB12 EIF2AK4 ELMO2 ELOA2 ELP3 EMB EMC1 EMSY
ENPP7 EPB41L4A ERBB3 ERC1 ERGIC3 ESR1 EXPH5 FAM25A FAM25G FAM76A FAXC FBLIM1 FBXW5 FBXW8 FETUB FEZF2 FGF9 FGFR1 FIZ1 FNDC3A FSD1 GALR3 GATM GCNT2 GCNT4
GLB1L2 GLIS1 GLYCTK GNGT1 GNPDA1 GPR146 GPR50 GPX2 GRB7 GRM7 GTF3A GUCA1A HACE1 HDGFL1 HECTD3 HEPACAM2 HID1 HIGD1C HMCN1 HMGA1 HMGN2 HOXD9 HPD HSD17B13 HSD3B7
HTRA2 HYI HYLS1 IFT122 IGSF11 IKZF1 IL17RD IL7R IMPG2 INPPL1 INTS1 INTS6 IPMK ISOC2 ITGB2 KAT14 KBTBD8 KCNK4 KCNN4 KDM5C KDM8 KIAA1586 KIAA1958 KIF15 KIF18B
KIF6 KIF9 KIFC3 KLHL12 KRT79 KRT81 KRTAP4-1 KRTAP4-7 KRTAP4-9 KRTAP7-1 KRTAP9-3 LCK LCMT2 LIMCH1 LMF1 LONRF3 LRRC43 LRRC8C LRRN3 LRSAM1 LRTOMT LY6G5C LY9 LYSET MAP3K4
MAP3K5 MAPK10 MCM7 MDS2 MECP2 METAP1D MGAT4A MGST1 MLF1 MLIP MOSMO MRPL2 MRPS15 MRPS26 MSR1 MTHFR MX1 MYADML2 MYBPC2 MYOF NAA25 NAA35 NCAN NEB NEIL2
NHS NPHP3 NPNT NRXN1 NTMT1 NUDT7 NUTM2A NUTM2B NUTM2D NXN OAZ1 OCRL OR1E2 OR6T1 OR9I1 PABPC1L PBXIP1 PCDH15 PCNT PCSK7 PDCD2 PDIA2 PDIA6 PDYN PGLYRP2
PGM3 PGR PHACTR3 PIK3C2B PIWIL2 PLD5 PLEK PLOD2 PLS3 PLXNB1 PLXND1 PNPLA1 POFUT3 POLI POU2F1 PPM1A PPP1R3B PPRC1 PRKCG PRRT4 PRSS38 PSME3IP1 PTGES2 PTP4A1 PUS10
R3HDM1 RAB9A RABGGTA RAD54L RASA4 RASA4B RASGRP4 RDH14 REDIC1 RIGI RIMBP3 RIMBP3C RNF25 RPL18A RPS6KA1 RUSC2 RYR2 SAMD4A SBF2 SCN10A SEC14L6 SEC16B SEPHS1 SERPINA11 SERPINB1
SETD2 SH3TC1 SHF SIPA1L1 SLC17A1 SLC26A10P SLC34A3 SLC35D4 SLC45A4 SLC9C1 SLCO1B7 SMAD3 SMAD7 SMTNL2 SMUG1 SNCA SNCAIP SPHK2 SPMIP2 SPPL2B SPTBN1 SRRM5 SSTR2 STMN4 STRN4
SYNE1 TAF5L TBC1D22A TBCB TCF3 TEAD2 TEAD3 TECPR2 THOP1 TIMM23 TIMM23B TINF2 TMEM150C TMEM182 TMEM205 TMEM26 TMEM82 TMPRSS7 TMUB2 TNFRSF17 TNIP3 TNNT3 TP53BP1 TPD52 TPM1
TRAF7 TRAPPC1 TRGC1 TRHR TRPC1 TSFM TTBK1 TTC7A TTC9 TTLL3 TTLL9 TTN TUBGCP2 TUBGCP6 TVP23A UBA1 UBAP2 UBE2V1 UBFD1 UCN3 UCP1 UGT1A5 UPF3B UPK1A UROC1
USP36 USP46 VNN3P VSIR VTI1B WDR37 WFDC9 WFS1 WNT16 WNT5B WSCD2 XAGE3 XRCC4 ZBTB10 ZFP3 ZFYVE16 ZIC4 ZNF107 ZNF138 ZNF20 ZNF280D ZNF500 ZNF524 ZNF622 ZNF782
ZNF85 ZNF99 ZRANB3 ZSCAN16
